Organism: Rattus norvegicus
Source: Gene Ontology annotations
Aspect: biological process
Evidence codes: IEA electronic annotation; ISO sequence orthology

Genes annotated directly (3):
- Prdm16 (PR/SET domain 16): involved in, ISO
- Rorc (RAR-related orphan receptor C): involved in, ISO
- Zbtb46 (zinc finger and BTB domain containing 46): involved in, IEA; ISO

GO term: tolerance induction in gut-associated lymphoid tissue
Tolerance induction taking place in the gut-associated lymphoid tissue (GALT).
Identifier: GO:0002394
Synonyms: tolerance induction in GALT
Parent terms: is a immune response in gut-associated lymphoid tissue; is a tolerance induction in mucosal-associated lymphoid tissue
